Organism: Homo sapiens
Source: Harmonizome dataset InterPro Predicted Protein Domain Annotations
Set type: protein domain
Association: protein-protein domain associations by sequence similarity to domain signatures
Measurement: association by computational motif search

Genes (11):
NOMO3, CPM, CPE, CPN1, AEBP1, CPXM1, NOMO2, CPZ, CPD, NOMO1, CPXM2

Gene list: Carboxypeptidase, regulatory domain
Link: https://www.ebi.ac.uk/interpro/entry/IPR014766
